# acute promyelocytic leukemia with PLZF/RARA

Organism: Rattus norvegicus
Source: Rat Genome Database disease ontology annotations
Evidence codes: ISO sequence orthology

This disease is an acute promyelocytic leukemia that is characterized by cervical lymphadenopathy, absence of hepatosplenomegaly, bone marrow hypercellularity with 69% APL-like promyelocytes, and the t(11;17) (q23;21) translocation generating a PLZF-RARA fusion gene.

Genes annotated directly (1):
- Zbtb16 (zinc finger and BTB domain containing 16): ISO from ClinVar PMID:28492532

Identifier: DOID:9007200
Synonyms: acute promyelocytic leukemia, PLZF/RARA type; ZBTB16-related condition
Parent terms: is a acute promyelocytic leukemia
